Organism: Homo sapiens
Source: miEAA, miRPathDB GO Biological process mature

microRNAs (11):
- hsa-miR-126-3p
- hsa-miR-133a-5p
- hsa-miR-138-5p
- hsa-miR-181a-5p
- hsa-miR-22-3p
- hsa-miR-34a-5p
- hsa-miR-378a-3p
- hsa-miR-451a
- hsa-miR-494-3p
- hsa-miR-604
- hsa-miR-9-3p

microRNA set: labyrinthine layer development
